Set: PCCA-AS1
Species: Homo sapiens
Database: Enrichr library lncHUB lncRNA Co-Expression
Set type: genes whose expression correlates most with the named gene across public RNA-seq samples
Resource: https://amp.pharm.mssm.edu/lnchub/

Genes (100):
- ZNF141 (zinc finger protein 141)
- ANKAR (ankyrin and armadillo repeat containing)
- KMT2C (lysine methyltransferase 2C)
- LCOR (ligand dependent nuclear receptor corepressor)
- BIRC6 (baculoviral IAP repeat containing 6)
- BAZ2B (bromodomain adjacent to zinc finger domain 2B)
- ZNF808 (zinc finger protein 808)
- ZNF518A (zinc finger protein 518A)
- PROX2 (prospero homeobox 2)
- BDP1 (BDP1 general transcription factor IIIB subunit)
- CHD9 (chromodomain helicase DNA binding protein 9)
- PHC3 (polyhomeotic homolog 3)
- SREK1 (splicing regulatory glutamic acid and lysine rich protein 1)
- MYSM1 (Myb like, SWIRM and MPN domains 1)
- FSIP2 (fibrous sheath interacting protein 2)
- AGO3 (argonaute RISC catalytic component 3)
- VPS13B (vacuolar protein sorting 13 homolog B)
- ZNF81 (zinc finger protein 81)
- NKTR (natural killer cell triggering receptor)
- TAS2R3 (taste 2 receptor member 3)
- SHPRH (SNF2 histone linker PHD RING helicase)
- N4BP2L2 (NEDD4 binding protein 2 like 2)
- ARL17A (ARF like GTPase 17A)
- SPDYE1 (speedy/RINGO cell cycle regulator family member E1)
- HELB (DNA helicase B)
- SLC60A2 (solute carrier family 60 member 2)
- UBN2 (ubinuclein 2)
- MGA (MAX dimerization protein MGA)
- ZNF451 (zinc finger protein 451)
- ZNF852 (zinc finger protein 852)
- TAS2R46 (taste 2 receptor member 46)
- RC3H1 (ring finger and CCCH-type domains 1)
- NFAT5 (nuclear factor of activated T cells 5)
- ANKRD61 (ankyrin repeat domain 61)
- POU5F2 (POU domain class 5, transcription factor 2)
- KCNRG (potassium channel regulator)
- DGKH (diacylglycerol kinase eta)
- SPDYE9 (speedy/RINGO cell cycle regulator family member E9)
- PHIP (PHIP subunit of CUL4-Ring ligase complex)
- SPDYE2 (speedy/RINGO cell cycle regulator family member E2)
- TAS2R30 (taste 2 receptor member 30)
- TAS2R31 (taste 2 receptor member 31)
- NHLRC2 (NHL repeat containing 2)
- TNRC6B (trinucleotide repeat containing adaptor 6B)
- ZMYM2 (zinc finger MYM-type containing 2)
- USF3 (upstream transcription factor family member 3)
- GDAP2 (ganglioside induced differentiation associated protein 2)
- SPDYE5 (speedy/RINGO cell cycle regulator family member E5)
- TAS2R4 (taste 2 receptor member 4)
- TSSK4 (testis specific serine kinase 4)
- MBD5 (methyl-CpG binding domain protein 5)
- GPR52 (G protein-coupled receptor 52)
- VPS13C (vacuolar protein sorting 13 homolog C)
- ANKRD36B (ankyrin repeat domain 36B)
- PRSS48 (serine protease 48)
- TAS2R19 (taste 2 receptor member 19)
- ZNF782 (zinc finger protein 782)
- GCNT7 (glucosaminyl (N-acetyl) transferase family member 7)
- ZNF292 (zinc finger protein 292)
- TAS2R20 (taste 2 receptor member 20)
- HMBOX1 (homeobox containing 1)
- PBOV1 (prostate and breast cancer overexpressed 1)
- SPATA31G1 (SPATA31 subfamily G member 1)
- GLIPR1L1 (GLIPR1 like 1)
- C6orf163 (chromosome 6 open reading frame 163)
- TAS2R13 (taste 2 receptor member 13)
- INO80D (INO80 complex subunit D)
- ANKRD36 (ankyrin repeat domain 36)
- GPR18 (G protein-coupled receptor 18)
- TET2 (tet methylcytosine dioxygenase 2)
- EBLN2 (endogenous Bornavirus like nucleoprotein 2)
- TMPPE (transmembrane protein with metallophosphoesterase domain)
- FRYL (FRY like transcription coactivator)
- INTS6 (integrator complex subunit 6)
- TAS2R43 (taste 2 receptor member 43)
- PUS7L (pseudouridine synthase 7 like)
- TAS2R50 (taste 2 receptor member 50)
- SMG1 (SMG1 nonsense mediated mRNA decay associated PI3K related kinase)
- ETDC (embryonic testis differentiation homolog C)
- ZBTB37 (zinc finger and BTB domain containing 37)
- C11orf65 (chromosome 11 open reading frame 65)
- ARID2 (AT-rich interaction domain 2)
- GPATCH2L (G-patch domain containing 2 like)
- HELZ (helicase with zinc finger)
- ZNF207 (zinc finger protein 207)
- SPDYE6 (speedy/RINGO cell cycle regulator family member E6)
- ZNF460 (zinc finger protein 460)
- USP45 (ubiquitin specific peptidase 45)
- ATAD2B (ATPase family AAA domain containing 2B)
- ARID1B (AT-rich interaction domain 1B)
- BRWD1 (bromodomain and WD repeat domain containing 1)
- BTBD18 (BTB domain containing 18)
- TRIM13 (tripartite motif containing 13)
- TYW5 (tRNA-yW synthesizing protein 5)
- NUFIP2 (nuclear FMR1 interacting protein 2)
- ZNF717 (zinc finger protein 717)
- SPDYE2B (speedy/RINGO cell cycle regulator family member E2B)
- OCLM
- XPO4 (exportin 4)
- SPDYE16 (speedy/RINGO cell cycle regulator family member E16)
